Mediodorsal nucleus of the thalamus, medial part
Mus musculus, Enrichr library Allen Brain Atlas

Set type: genes expressed above or below the brain average in a brain structure
Resource: http://www.brain-map.org/

Up-regulated or higher (301):
Mcub, Syt9, Shisa9, Grm1, Gabrd, Esyt2, Afap1, Gpr12, Sh3d19, Polk, Zdhhc22, Rab37, Zfp428, Ccdc136, Pak1ip1, Setbp1, Cyld, Cdhr4, Pdp1, Galnt17, Pkmyt1, Plcb4, Arl3, Ntng1, SERPINB4,
Cacng5, Crb1, Zfp423, Oprm1, L1cam, Gprin2, St3gal4, Rreb1, Nin, Inpp5a, Tcf7l2, Gss, Tnnt1, Il12a, Tgds, Abhd12b, Necab2, Rtl3, Adgra1, Gli2, Ets1, Gckr, Shc1, Creg1, Snx29,
Cacng4, Nphs1, Far2, Ogg1, Ndc80, Prkcd, C17ORF74, Ptpn14, C2ORF88, C15ORF26, Tlr9, Ifnb1, Pcsk9, Kitl, Tex101, Ppard, Tgfb1, Cit, Igfbp5, Tspan14, Ffar2, Pappa2, Ly6g6c, Ilk, Tent5d,
Rims2, Prkch, Tspan4, Egr4, Dync1li1, Samd5, Oxsr1, Oxr1, Fem1c, Dlgap5, C2ORF72, Phka2, Chst8, Marco, Gabra4, Srgap1, Septin10, Shisal1, Phactr4, Necab1, Sntb1, Prkg2, Bmal1, Igfbp7, Atp11a,
Ccdc134, Susd3, Socs6, Tlk2, Snx31, C11ORF88, Spen, Trpc3, Epha1, Col12a1, Abhd16b, Ripk4, Fcgr2b, Gtf2ird1, Eml1, Plekhh2, Igsf21, Kcna4, Eml3, Ero1b, Gabbr2, Or4c3, Stx5a, Amotl1, Sptlc2,
Sdk2, Lypd6, Stard6, Slc17a8, Ctnnb1, Axin2, Gpr4, Zic1, Bank1, Plekha7, Pik3c3, Tbk1, Cdan1, Ccdc28a, Gli1, Osbpl5, Gsto2, Cntn4, Inpp4b, Tbck, Ctnnbip1, St6galnac3, Galk2, Slc23a2, Rbm6,
Rad50, Retreg1, Lrp10, Ptpn3, Adamts15, Grm4, C9ORF142, Ankrd34c, Chrnb2, Ramp3, Rims3, Ptpn4, Timp3, Ctnnd1, LOC102288414, Ppm1n, Pglyrp3, Dpysl5, Adarb2, Slc29a1, Fign, Mical2, Kcnj12, Dus4l, Cbln4,
Trpm2, Tln2, Anapc7, Cxcl5, Zbp1, Rab3c, Gdf11, Plekhg1, Maob, Rora, Irag1, Rasl11a, Gpc1, Gpr151, Rbfox1, Zfx, Sub1, Rgs16, Mrps28, Nrip3, Nkd1, Gbx2, Hrh3, Thsd7b, Col25a1,
Mettl8, Cyth2, Hjv, Tanc1, Avpi1, Or10q1, Pgk2, Gcat, C17ORF70, Lrtm2, Elf1, Trpm6, Tmem236, Fryl, Agfg1, Acsl3, Ttc24, Adamts3, Cacna1c, Ddah1, Lef1, Fgf7, AIM1, Pde7b, Rcsd1,
Nt5dc3, Zfp804a, Ttc19, Cntnap3, Grb14, Grid2ip, SLC35E2B, Zfp473, Tm4sf20, Zap70, Cenpi, Camk2d, Dixdc1, Cacnb2, Mthfr, Kif13a, Pakap, Flnb, Adarb1, Pmvk, Clmn, Wnt5b, Sik3, Ddhd1, Elmo1,
Rest, Zfhx3, Zmat4, Umodl1, Lrrtm1, Ybey, Shc3, Endou, Rhoc, Chst10, Cenpk, Smad2, Scai, Kcnc2, Slitrk6, Zfp579, Stxbp6, Rhobtb3, Gbx1, Xylt2, Adgrf1, Myo1b, Gask1a, Cacna1g, C7ORF62,
Mif4gd, Fam20c, Cdh4, Tox, Adra2b, Hmmr, Fah, Prox1, TNFRSF10A, OR5J2, Tox3, B4galt5, Pamr1, Grik4, Ppp4r4, Cnksr3, Phlpp1, Neurl2, LHFP, Gpr153, Rdh12, Taf1, Vangl1, Iyd, Gjc1,
Bok

Down-regulated or lower (300):
Prmt9, Pskh1, Glis2, Lysmd2, Rnf213, Ryr2, N4bp2l1, Ilf2, Dnajb12, Ndufa8, C12ORF43, Pomt1, Pfdn1, Lhx4, Fstl5, Slc9a6, Svip, Rbck1, Ido1, Pop5, Hrh1, Dpf2, Slc19a2, Slc2a5, Plaat3,
Csk, Fsd1l, L3mbtl4, ZNF184, Rnf157, Pkig, Usp25, Rrp36, Mfap1a, Erbb4, Vamp4, Gmfb, Dnajc12, Pkp3, Etv3, Dmgdh, Gse1, Alkbh5, Gmppb, Rragb, Fundc1, Zng1, Rapgef4, Nptx1, Sstr3,
Cdkn2b, Pxn, Aplnr, Galk1, Meis2, Slc45a3, Cckar, Tk2, Chst15, Fhl5, Slc26a6, Cmtm4, Frg1, Phactr1, Trh, Slc16a14, Vangl2, Krt7, Foxj3, Med9, Exoc7, Bpifc, Gna15, Mrps6, Dio3,
Bid, Igf2bp3, Ugp2, Nutf2, Slc35b2, Abhd16a, Hpca, Taf5, Slc9a5, Ngef, Gmppa, Zfp202, Psenen, C17ORF62, Jam2, Flt1, Irf9, Nudt21, Pdia3, Soat2, Adgrl2, Tmem178, Mapre1, Thtpa, Lsm4,
Cox17, Tmem218, Dkkl1, Muc6, Snrnp27, Nfia, Kcnk13, Slc35h1, Ubxn8, KIAA0895, Sigmar1, Smarcal1, Cacna1h, Sv2c, Tnfrsf12a, Washc1, Ano9, Rerg, Cd3e, Six1, Nrap, Mtfr1, Kcnv2, Lman1, Cmtm3,
Ssr1, Brd8, Atp2b4, Sgcd, Ghsr, Fbxo2, Serpine1, Penk, Bcl7b, Prkci, Ptprk, Samd4b, Top2b, Dhrs7, Inpp5f, Scamp3, Kifc1, Sf3b4, Igsf3, Hspa14, Crhr1, Ap4b1, Zc3hc1, Tmem147, Mtf1,
Clu, Elmod1, Gng11, Slc16a4, Tpp1, Scg3, Rnf139, Slc6a1, Slc26a8, Unc5a, Entpd6, Rasgef1c, Zg16, Msrb2, Camp, Tnpo1, Prelid3a, Mlc1, Pcdh7, Melk, Erlin2, Aqp9, Gad1, Mylpf, Ppp1r7,
Col6a1, Adcy3, Serpini1, Ubash3b, Slc32a1, Rnf170, Ei24, Psmd10, Ush1c, Nfxl1, Rapgef5, Rbl1, Kcnip1, Olfml2b, Pfkfb3, Numa1, Gphn, Adcy2, Jrk, Aff4, Cdh23, Kcnc4, Ccdc106, Terf2ip, Syncrip,
Cdc7, Tor1b, Lefty1, Hmox1, Sorcs1, Cdk2ap1, Lmo2, Nat2, Srgap3, KIAA1522, Spns2, Neto1, Lenep, B4galt6, Best2, Socs5, Parm1, Plcz1, C1ORF233, Pkia, Bach1, Pcsk1, Gpt, Sema3c, Xk,
Trappc2l, Reln, Hnf1b, Pycr3, Pabpc4, Acsm5, Thrsp, Hpcal1, Timm50, Slc22a5, Hpn, Sst, Gpr85, Ap1g2, Manea, Cygb, Zbtb25, Wdr18, Garin1b, Gad2, Gcgr, Mcrip2, Tmeff1, Ap3s1, Rax,
Mthfd2, GZMH, Cip2a, Lgals4, Rpl35a, Lxn, Ssbp2, Samd4, Erap1, Slc6a15, Shroom2, Asphd2, Adra1a, Tulp4, Cd209a, Dppa5a, Cdkn2c, Naa10, Cabp7, Stn1, KRTAP13-2, Zfp24, Slc7a14, Bmper, Rps20,
Dpysl4, Stat5b, Otud6b, Clip4, Lifr, Fut1, Agtr1a, Tomm70a, Rps12, Afdn, Omd, Abhd11, Ttl, Htra1, P2ry12, Tmem140, Hdac7, Arhgap22, Trappc2, Dlg2, Papola, Ncr1, L2hgdh, Rcan1, Vma12
